Gene list: Immune reconstitution inflammatory syndrome [IRIS]
Species: Homo sapiens
Database: Enrichr library DisGeNET
Set type: genes associated with a disease
Resource: https://www.disgenet.org

Genes (10):
- IL10 (interleukin 10)
- IL6 (interleukin 6)
- IFNG (interferon gamma)
- CXCL8 (C-X-C motif chemokine ligand 8)
- IL23R (interleukin 23 receptor)
- CRP (C-reactive protein)
- IL2 (interleukin 2)
- IL22 (interleukin 22)
- IL17A (interleukin 17A)
- TNF (tumor necrosis factor)
